Gene group: Ch-nh2 oxidoreductases, disulfide as acceptor (OXRCHNH2D)
Species: Drosophila melanogaster
Database: FlyBase gene groups
Identifier: FBgg0000994
Parent terms: subgroup of Ch-nh2 group oxidoreductases (OXRCHNH2)

Members (1):
- CG3999 (uncharacterized protein)
